glycine betaine transport
Xenopus laevis, Gene Ontology annotations

The directed movement of glycine betaine, N-trimethylglycine, into, out of or within a cell, or between cells, by means of some agent such as a transporter or pore.

Identifier: GO:0031460
Synonyms: N-trimethylglycine transport
Parent terms: is a amino-acid betaine transport
Aspect: biological process
Evidence codes: ISS sequence or structural similarity

Genes annotated directly (1):
- slc7a6.L (solute carrier family 7 (amino acid transporter light chain, y+L system), member 6 L homeolog): acts upstream of or within, ISS
